# regulation of transforming growth factor beta receptor signaling pathway (GO:0017015)

Organism: Caenorhabditis elegans
Source: WormEnrichr library GO Biological Process AutoRIF
Set type: genes linked to the term through PubMed papers that mention both

Genes (90):
ins-6 unc-5 sta-1 epg-7 sma-2 sma-9 ins-4 tsp-21 ser-7 gst-10 akt-1 arf-6 plx-2 daf-9 scd-2 daf-3 pdr-1 daf-4 ins-1 kin-29 zag-1 rsks-1 unc-2 let-363 ahr-1
lgg-1 daf-36 ist-1 sel-1 ins-7 efn-4 nhr-69 glb-5 gpa-3 unc-6 glr-1 sod-3 age-1 pha-4 ins-17 npr-1 skp-1 daf-7 cha-1 daf-16 flp-2 flp-5 daf-12 fat-7 unc-40
ins-18 mut-16 tsp-14 egl-17 bec-1 fsn-1 exp-1 daf-5 myo-2 dbl-1 sma-6 eat-2 gpn-1 daf-2 rpm-1 daf-28 egl-4 tph-1 dkf-1 tsp-12 drl-1 mab-20 exp-2 fat-6 hlh-30
daf-8 nhr-49 cmk-1 lin-12 daf-1 nhr-8 hpl-2 unc-129 lon-2 rab-5 daf-14 plx-1 flp-21 ceh-28 sma-4
